Organism: Rattus norvegicus
Source: miEAA, GO Annotations indirect mature

microRNAs (2):
rno-miR-101a-3p, rno-miR-133a-5p

microRNA set: bronchus cartilage development (GO:0060532)
